Disease: Galloway-Mowat syndrome 4
Species: Saccharomyces cerevisiae S288C
Database: Alliance of Genome Resources disease annotations
Description: A Galloway-Mowat syndrome that has material basis in homozygous or compound heterozygous mutation in the TP53RK gene on chromosome 20q13.
Identifier: DOID:0080246
Synonyms: GAMOS4; TP53RK-RELATED CONDITION
Parent terms: is a autosomal recessive disease; is a Galloway-Mowat syndrome
Evidence codes: IEA electronic annotation

Associated genes (1):
- BUD32 (serine/threonine protein kinase BUD32): implicated via orthology, IEA based on TP53RK (Hsa)
